Relations of Homo sapiens CA1 in curated interaction databases, through Pathway Commons

CA1 interacts with ARMC5 (BioGRID) [PMID 35687106]; ARMH1 (BioGRID) [PMID 33961781]; HSD17B7 (IntAct/BioGRID) [PMID 21988832]; KCNG4 (BioGRID) [PMID 33961781]; MAPK6 (IntAct/BioGRID) [PMID 21900206]; NR2C2 (BioGRID) [PMID 30463901]; NTF3 (BioGRID) [PMID 33961781]; TFCP2 (IntAct/BioGRID) [PMID 25416956, 25910212]; UPF3A (IntAct/BioGRID) [PMID 28514442, 33961781]; USP48 (BioGRID) [PMID 36607699].